Curated Gene Ontology annotations of one organism
Evidence codes: EXP inferred from experiment

extracellular region (cellular component, GO:0005576)
- P0C7S3 (Bradykinin-potentiating peptide 5): located in, EXP PMID:9588953
- P0C7S2 (Bradykinin-potentiating peptide 13a): located in, EXP PMID:15912471; located in, EXP PMID:9588953
- P0C7S1 (Bradykinin-potentiating peptide 2): located in, EXP PMID:9588953

Organism: Bothrops neuwiedi
